Gene set: pronephric nephron tubule epithelial cell differentiation (GO:0035778)
Species: Danio rerio
Database: FishEnrichr library GO Biological Process GeneRIF Predicted zscore
Set type: genes predicted for the term from their co-expression with genes already linked to it

Genes (108):
ahctf1 ajuba anln aqp3a arf1 asz1 aurka aurkb avd bmb bmp15 brca2 buc ca15b calcrla caprin2 ccnb1 ccnb2 ccne1 cd2ap cdh1 cdk2 cdt1 cfl1l cldnb
cnot8 cnp creb3l2 csnk1da ctnna1 ctnnb2 ctsba cxadr cyp11a1.1 dazl ddx39ab desi2 dlx3b dnmt1 dtl elovl7b eomesa esco2 fgfr1a foxc1b foxq1a foxq1b gdf3 grhl1 grhl3
gspt1l hcfc1a hmgcs1 hmmr inppl1a ippk irag2 ism1 itpr3 jmjd6 jupa kif11 llgl1 lmo7b lnx2b lpar2b lum micall2a micall2b mid1ip1l mmp14a mmp2 myh9a mylipa ncapd2
ncaph p4ha2 pak4 pard6gb pitpnaa plk1 plxnb2a.1 ppfia1 prmt6 ptgdsb.1 ptges rac1a racgap1 rarab rbpja ror2 sass6 septin9a slc16a3b slc25a25a slc26a2 smad5 snai1a sox19b tjp3
tmprss4a tnpo2a top2a tp63 tpcn2 uhrf1 unga wls
